GO term: T-helper 2 cell differentiation
Species: Macaca mulatta
Database: Gene Ontology annotations
Description: The process in which a relatively unspecialized T cell acquires specialized features of a T-helper 2 (Th2) cell. A Th2 cell is a CD4-positive, alpha-beta T cell that has the phenotype GATA-3-positive and produces interleukin-4.
Identifier: GO:0045064
Parent terms: is a alpha-beta T cell activation involved in immune response; is a T cell differentiation involved in immune response; is a T-helper cell differentiation; part of type 2 immune response
Aspect: biological process
Evidence codes: IEA electronic annotation

Genes annotated directly: involved in, IEA (5):
- BATF (basic leucine zipper ATF-like transcription factor)
- GATA3 (GATA binding protein 3)
- KMT2A (lysine methyltransferase 2A)
- MEN1 (menin 1)
- MYB (MYB proto-oncogene, transcription factor)
